Organism: Xenopus tropicalis
Source: Gene Ontology annotations
Aspect: biological process
Evidence codes: IEA electronic annotation

Genes annotated directly (1):
- cdkn2d (cyclin-dependent kinase inhibitor 2D): acts upstream of or within, IEA

Further genes annotated to more specific terms (9):
- cdk2ap2 (cyclin-dependent kinase 2 associated protein 2)
- fbxo31 (F-box protein 31)
- kank2 (KN motif and ankyrin repeat domains 2)
- myo16 (myosin XVI)
- plk3 (polo-like kinase 3)
- rb1 (retinoblastoma 1)
- rbl1 (retinoblastoma-like 1)
- rbl2 (retinoblastoma-like 2)
- wac (WW domain containing adaptor with coiled-coil)

GO term: negative regulation of cell cycle G1/S phase transition
Any signaling pathway that decreases or inhibits the activity of a cell cycle cyclin-dependent protein kinase to modulate the switch from G1 phase to S phase of the cell cycle.
Identifier: GO:1902807
Synonyms: down regulation of cell cycle G1/S phase transition; down-regulation of cell cycle G1/S phase transition; downregulation of cell cycle G1/S phase transition
Parent terms: is a negative regulation of cell cycle phase transition; is a regulation of cell cycle G1/S phase transition
Regulates: negatively regulates cell cycle G1/S phase transition
Child terms with annotated genes: negative regulation of G1/S transition of mitotic cell cycle (9)
